hydrocephalus
Xenopus laevis, Alliance of Genome Resources disease annotations

A cerebral degeneration characterized by an abnormal accumulation of cerebrospinal fluid in the ventricles of the brain, leading to progressive enlargement of the head.

Identifier: DOID:10908
Synonyms: aqueductal stenoses; aqueductal stenosis; cerebral ventriculomegalies; Cerebral Ventriculomegaly; fetal cerebral ventriculomegalies; fetal cerebral ventriculomegaly
Parent terms: is a cerebral degeneration
Child terms with annotated genes: hydrolethalus syndrome (3); Cole-Carpenter syndrome (4); congenital hydrocephalus (7); Clark-Baraitser syndrome (2); ventriculomegaly - cystic kidney disease (2); X-linked VACTERL association (2); chondrodysplasia with platyspondyly, distinctive brachydactyly, hydrocephaly, and microphthalmia (1); normal pressure hydrocephalus (1); communicating hydrocephalus (3); Dandy-Walker syndrome (10)
Evidence codes: IEA electronic annotation

Associated genes (7):
- bcan.L (brevican L homeolog): marker via orthology, IEA based on BCAN (Hsa)
- bcan.S (brevican S homeolog): marker via orthology, IEA based on BCAN (Hsa)
- l1cam.S (L1 cell adhesion molecule S homeolog): marker via orthology, IEA based on L1CAM (Hsa)
- ntf3.L (neurotrophin 3 L homeolog): marker via orthology, IEA based on NTF3 (Hsa)
- ntf3.S (neurotrophin 3 S homeolog): marker via orthology, IEA based on NTF3 (Hsa)
- smarcc1.L (SWI/SNF related BAF chromatin remodeling complex subunit C1 L homeolog): implicated via orthology, IEA based on SMARCC1 (Hsa)
- smarcc1.S (SWI/SNF related BAF chromatin remodeling complex subunit C1 S homeolog): implicated via orthology, IEA based on SMARCC1 (Hsa)

Further genes annotated to more specific terms (31):
- zic3.L (Zic family member 3 L homeolog)
- sec24d.L (SEC24 homolog D, COPII coat complex component L homeolog)
- vps35l.L (VPS35 endosomal protein sorting factor like L homeolog)
- sec24d.S (SEC24 homolog D, COPII coat complex component S homeolog)
- p4hb.S (prolyl 4-hydroxylase subunit beta S homeolog)
- washc5.S (WASH complex subunit 5 S homeolog)
- nphp3.L (nephronophthisis 3 (adolescent) L homeolog)
- trim71.L (tripartite motif containing 71, E3 ubiquitin protein ligase L homeolog)
- hyls1.S (centriolar and ciliogenesis associated S homeolog)
- ccdc88c.L (coiled-coil domain containing 88C L homeolog)
- zic3.S (Zic family member 3 S homeolog)
- mpdz.L (multiple PDZ domain protein L homeolog)
- ccdc22.L (coiled-coil domain containing 22 L homeolog)
- trip12.L (thyroid hormone receptor interactor 12 L homeolog)
- cfap43.L (cilia and flagella associated protein 43 L homeolog)
- hdac6.L (histone deacetylase 6 L homeolog)
- trip12.S (thyroid hormone receptor interactor 12 S homeolog)
- trim71.S (tripartite motif containing 71, E3 ubiquitin protein ligase S homeolog)
- vps35l.S (VPS35 endosomal protein sorting factor like S homeolog)
- ap1s2.L (adaptor related protein complex 1 subunit sigma 2 L homeolog)
- kif7.L (kinesin family member 7 L homeolog)
- p4hb.L (prolyl 4-hydroxylase subunit beta L homeolog)
- ccdc22.S (coiled-coil domain containing 22 S homeolog)
- dpysl5.L (dihydropyrimidinase like 5 L homeolog)
- crb2.S (crumbs 2, cell polarity complex component S homeolog)
- ccdc88c.S (coiled-coil domain containing 88C S homeolog)
- hyls1.L (centriolar and ciliogenesis associated L homeolog)
- dpysl5.S (dihydropyrimidinase like 5 S homeolog)
- crb2.L (crumbs 2, cell polarity complex component L homeolog)
- ap1s2.S (adaptor related protein complex 1 subunit sigma 2 S homeolog)
- wdr81.L (WD repeat domain 81 L homeolog)
